GO term: regulation of chaperone-mediated autophagy
Species: Gallus gallus
Database: Gene Ontology annotations
Description: Any process that modulates the frequency, rate or extent of chaperone-mediated autophagy.
Identifier: GO:1904714
Parent terms: is a regulation of autophagy; is a regulation of protein catabolic process
Regulates: regulates chaperone-mediated autophagy
Child terms with annotated genes: negative regulation of chaperone-mediated autophagy (1); positive regulation of chaperone-mediated autophagy (1)
Aspect: biological process
Evidence codes: IBA biological aspect of ancestor; IEA electronic annotation

Genes annotated directly (1):
- GFAP (glial fibrillary acidic protein): involved in, IBA; IEA

Further genes annotated to more specific terms (2):
PLK3, CTSA
